Relations of Homo sapiens AMPD3 in curated interaction databases, through Pathway Commons

AMPD3 interacts with ADGRG2 (HPRD) [PMID 15174051]; ADRA1B (HPRD) [PMID 15174051]; AGA (HPRD) [PMID 15174051]; AHSG (HPRD) [PMID 15174051]; ALB (IntAct/BioGRID/HPRD) [PMID 15174051]; AMPD1 (IntAct/BioGRID) [PMID 32296183]; AMPD2 (BioGRID) [PMID 33961781]; AP1M1 (HPRD) [PMID 15174051]; AP4E1 (HPRD) [PMID 15174051]; APOA1 (HPRD) [PMID 15174051]; APOA2 (HPRD) [PMID 15174051]; APOA4 (HPRD) [PMID 15174051]; APOC1 (HPRD) [PMID 15174051]; APOC2 (HPRD) [PMID 15174051]; APOC3 (HPRD) [PMID 15174051]; APOE (HPRD) [PMID 15174051]; ATM (HPRD) [PMID 15174051]; BBC3 (HPRD) [PMID 15174051]; CABLES1 (HPRD) [PMID 15174051]; CAMTA1 (HPRD) [PMID 15174051]; CCR1 (BioGRID) [PMID 33961781]; CDC45 (HPRD) [PMID 15174051]; CDCP1 (HPRD) [PMID 15174051]; CEP44 (HPRD) [PMID 15174051]; CFB (HPRD) [PMID 15174051].
AMPD3 interacts with CFD (HPRD) [PMID 15174051]; CFH (HPRD) [PMID 15174051]; CHKB (HPRD) [PMID 15174051]; CIT (BioGRID) [PMID 31586073]; CLCA2 (HPRD) [PMID 15174051]; CNOT1 (HPRD) [PMID 15174051]; CRB1 (HPRD) [PMID 15174051]; CROT (HPRD) [PMID 15174051]; CST3 (HPRD) [PMID 15174051]; CTSL (HPRD) [PMID 15174051]; DCD (HPRD) [PMID 15174051]; DERL1 (HPRD) [PMID 15174051]; DGKG (HPRD) [PMID 15174051]; DICER1 (HPRD) [PMID 15174051]; DMD (HPRD) [PMID 15174051]; F2 (HPRD) [PMID 15174051]; F7 (HPRD) [PMID 15174051]; FGA (HPRD) [PMID 15174051]; FN1 (HPRD) [PMID 15174051]; GABBR1 (HPRD) [PMID 15174051]; GARIN5B (HPRD) [PMID 15174051]; GCN1 (HPRD) [PMID 15174051]; GFAP (HPRD) [PMID 15174051]; GJC2 (HPRD) [PMID 15174051]; GRAP2 (HPRD) [PMID 15174051].
AMPD3 interacts with GSN (HPRD) [PMID 15174051]; H2BC9 (IntAct/BioGRID) [PMID 30021884]; H3-4 (IntAct/BioGRID) [PMID 30021884]; HP (HPRD) [PMID 15174051]; HPX (HPRD) [PMID 15174051]; HSP90AB1 (IntAct) [PMID 25910212]; HSPA8 (IntAct) [PMID 25910212]; IGDCC4 (HPRD) [PMID 15174051]; IGHG1 (HPRD) [PMID 15174051]; IGKC (HPRD) [PMID 15174051]; ITGA2 (HPRD) [PMID 15174051]; ITGB2 (BioGRID) [PMID 33961781]; ITGB5 (HPRD) [PMID 15174051]; ITIH1 (HPRD) [PMID 15174051]; JARID2 (HPRD) [PMID 15174051]; KCNIP1 (IntAct/BioGRID) [PMID 32296183]; KCNMA1 (HPRD) [PMID 15174051]; KLK3 (HPRD) [PMID 15174051]; KRT1 (HPRD) [PMID 15174051]; KRT10 (HPRD) [PMID 15174051]; KRT13 (HPRD) [PMID 15174051]; KRT14 (HPRD) [PMID 15174051]; KRT16 (HPRD) [PMID 15174051]; KRT5 (HPRD) [PMID 15174051]; KRT6A (HPRD) [PMID 15174051].
AMPD3 interacts with KRT6B (HPRD) [PMID 15174051]; KRT9 (HPRD) [PMID 15174051]; LAT (HPRD) [PMID 15174051]; LDB3 (HPRD) [PMID 15174051]; MIA2 (HPRD) [PMID 15174051]; MYL4 (HPRD) [PMID 15174051]; NCOA3 (HPRD) [PMID 15174051]; NLRC4 (HPRD) [PMID 15174051]; NPHS1 (HPRD) [PMID 15174051]; OBSL1 (HPRD) [PMID 15174051]; OR2T6 (HPRD) [PMID 15174051]; OR3A2 (HPRD) [PMID 15174051]; OR8D2 (HPRD) [PMID 15174051]; PALB2 (HPRD) [PMID 15174051]; PCDH1 (HPRD) [PMID 15174051]; PCED1B (HPRD) [PMID 15174051]; PDE4B (HPRD) [PMID 15174051]; PDZRN4 (HPRD) [PMID 15174051]; PEG3 (HPRD) [PMID 15174051]; PF4V1 (HPRD) [PMID 15174051]; PLA2G4F (HPRD) [PMID 15174051]; PLAG1 (HPRD) [PMID 15174051]; POU6F2 (HPRD) [PMID 15174051]; PPBP (HPRD) [PMID 15174051]; PRG4 (HPRD) [PMID 15174051].
AMPD3 interacts with PRSS3 (HPRD) [PMID 15174051]; QTRT2 (HPRD) [PMID 15174051]; RAD21 (BioGRID) [PMID 22145905]; RANBP2 (HPRD) [PMID 15174051]; RANBP3 (HPRD) [PMID 15174051]; RESF1 (HPRD) [PMID 15174051]; RLF (HPRD) [PMID 15174051]; RYR2 (HPRD) [PMID 15174051]; SACS (HPRD) [PMID 15174051]; SCAF1 (HPRD) [PMID 15174051]; SCN5A (HPRD) [PMID 15174051]; SEC61B (HPRD) [PMID 15174051]; SEMA6C (HPRD) [PMID 15174051]; SERPING1 (HPRD) [PMID 15174051]; SETX (HPRD) [PMID 15174051]; SGO2 (HPRD) [PMID 15174051]; SH3BP5 (HPRD) [PMID 15174051]; SLA2 (HPRD) [PMID 15174051]; SLC1A5 (HPRD) [PMID 15174051]; SLC25A13 (HPRD) [PMID 15174051]; SLC9A8 (HPRD) [PMID 15174051]; SORBS3 (HPRD) [PMID 15174051]; SPAST (HPRD) [PMID 15174051]; SPATA31A7 (HPRD) [PMID 15174051]; ST13 (HPRD) [PMID 15174051].
AMPD3 interacts with THRAP3 (HPRD) [PMID 15174051]; TIAM1 (HPRD) [PMID 15174051]; TLN2 (HPRD) [PMID 15174051]; TMEM115 (HPRD) [PMID 15174051]; TRAPPC11 (HPRD) [PMID 15174051]; TSC22D1 (HPRD) [PMID 15174051]; TTC14 (BioGRID) [PMID 33961781]; TTN (HPRD) [PMID 15174051]; TTPAL (HPRD) [PMID 15174051]; TTR (HPRD) [PMID 15174051]; ZNF232 (HPRD) [PMID 15174051]; ZNF292 (HPRD) [PMID 15174051].